regulation of translation in response to endoplasmic reticulum stress
Sus scrofa, Gene Ontology annotations

Modulation of the frequency, rate or extent of translation as a result of endoplasmic reticulum stress.

Identifier: GO:0036490
Synonyms: regulation of translation in response to ER stress
Parent terms: is a regulation of translation in response to stress; part of response to endoplasmic reticulum stress
Child terms with annotated genes: regulation of translation initiation in response to endoplasmic reticulum stress (2); positive regulation of translation in response to endoplasmic reticulum stress (4); negative regulation of translation in response to endoplasmic reticulum stress (2)
Aspect: biological process
Evidence codes: IEA electronic annotation

Genes annotated directly (2):
- EIF2S1 (eukaryotic translation initiation factor 2 subunit alpha): involved in, IEA
- PPP1R15A (protein phosphatase 1 regulatory subunit 15A): involved in, IEA

Further genes annotated to more specific terms (5):
DDX3X, NCK1, DNAJC3, SESN2, EIF4G1
